N-terminal protein amino acid acetylation
Danio rerio, Gene Ontology annotations

The acetylation of the N-terminal amino acid of proteins.

Identifier: GO:0006474
Parent terms: is a protein acetylation; is a N-terminal protein amino acid modification; is a protein maturation
Child terms with annotated genes: N-terminal peptidyl-aspartic acid acetylation (1); N-terminal peptidyl-glutamine acetylation (1); N-terminal peptidyl-methionine acetylation (1); N-terminal peptidyl-glutamic acid acetylation (1)
Aspect: biological process
Evidence codes: IMP mutant phenotype; ISS sequence or structural similarity

Genes annotated directly (4):
- naa20 (N-alpha-acetyltransferase 20, NatB catalytic subunit): involved in, ISS
- naa50 (N-alpha-acetyltransferase 50, NatE catalytic subunit): involved in, ISS
- naa60 (N-alpha-acetyltransferase 60, NatF catalytic subunit): involved in, ISS
- naa80 (N-alpha-acetyltransferase 80, NatH catalytic subunit): acts upstream of or within, IMP PMID:39384430
